Organism: Aspergillus nidulans FGSC A4
Source: Gene Ontology annotations
Aspect: molecular function
Evidence codes: IBA biological aspect of ancestor; IEA electronic annotation

Genes annotated directly (2):
- ANIA_04304 (monothiol glutaredoxin GRX5): enables, IBA; IEA
- ANIA_07567 (PICOT family protein): enables, IBA; IEA

Further genes annotated to more specific terms (19):
- pdiA
- ANIA_10273 (glutathione S-transferase family protein)
- ANIA_08571 (thioredoxin family protein)
- ANIA_08630 (uncharacterized protein)
- ANIA_08218 (protein trxB)
- ANIA_09464 (uncharacterized protein)
- ANIA_01639 (thioredoxin-like protein 1)
- ANIA_00248 (protein pdiB)
- ANIA_07335 (uncharacterized protein)
- TRX1
- gliT (thioredoxin reductase gliT)
- ANIA_04215 (glutaredoxin)
- ANIA_03759 (flavin-linked sulfhydryl oxidase ERV2)
- ANIA_03027 (flavin-linked sulfhydryl oxidase)
- trr1 (thioredoxin-disulfide reductase trxR)
- ANIA_06963
- mia40
- glr1 (glutathione-disulfide reductase glrA)
- ANIA_01510 (ER oxidoreductin)

GO term: disulfide oxidoreductase activity
Catalysis of the reaction: substrate with reduced sulfide groups = substrate with oxidized disulfide bonds.
Identifier: GO:0015036
Synonyms: disulphide oxidoreductase activity
Parent terms: is a oxidoreductase activity, acting on a sulfur group of donors
Child terms with annotated genes: protein-disulfide reductase activity (15); glutathione disulfide oxidoreductase activity (6); thiol oxidase activity (3)
